microRNA set: Stem Cell Niche
Species: Mus musculus
Database: miEAA, miRWalk Organs mature

microRNAs (1):
- mmu-miR-124-3p
